Organism: Homo sapiens
Source: Probes & Drugs

Targets (4):
- ALDH1A1 (aldehyde dehydrogenase 1 family member A1): biochemical pActivity 4.5
- FTL (ferritin light chain): biochemical pActivity 4.45
- GAA (alpha glucosidase): biochemical pActivity 6.1
- TSHR (thyroid stimulating hormone receptor): biochemical pActivity 4.8

Compound: WAY-312819
